Organism: Homo sapiens
Source: miEAA, NPInter mature

microRNAs (85):
hsa-miR-1244 hsa-miR-1264 hsa-miR-1265 hsa-miR-1271-3p hsa-miR-1297 hsa-miR-1305 hsa-miR-132-3p hsa-miR-142-3p hsa-miR-148a-3p hsa-miR-148b-3p hsa-miR-181a-3p hsa-miR-181b-5p hsa-miR-181c-3p hsa-miR-181d-5p hsa-miR-182-3p hsa-miR-196b-3p hsa-miR-200c-3p hsa-miR-205-3p hsa-miR-2116-3p hsa-miR-212-3p hsa-miR-22-3p hsa-miR-224-5p hsa-miR-2276-3p hsa-miR-26a-2-3p hsa-miR-26b-3p
hsa-miR-302a-3p hsa-miR-302b-3p hsa-miR-302c-3p hsa-miR-302d-3p hsa-miR-302e hsa-miR-3117-3p hsa-miR-3119 hsa-miR-3120-3p hsa-miR-3152-3p hsa-miR-3164 hsa-miR-3168 hsa-miR-330-3p hsa-miR-338-3p hsa-miR-340-3p hsa-miR-34a-3p hsa-miR-34c-5p hsa-miR-361-3p hsa-miR-372-3p hsa-miR-373-3p hsa-miR-374a-3p hsa-miR-374b-3p hsa-miR-377-3p hsa-miR-410-3p hsa-miR-4259 hsa-miR-4262
hsa-miR-4277 hsa-miR-4315 hsa-miR-449a hsa-miR-449b-3p hsa-miR-450a-1-3p hsa-miR-452-3p hsa-miR-493-3p hsa-miR-495-3p hsa-miR-499a-3p hsa-miR-511-5p hsa-miR-514a-3p hsa-miR-514b-3p hsa-miR-518e-3p hsa-miR-520a-5p hsa-miR-520b-3p hsa-miR-520c-3p hsa-miR-520d-5p hsa-miR-520e-3p hsa-miR-520f-3p hsa-miR-541-3p hsa-miR-548p hsa-miR-549a-3p hsa-miR-550a-3p hsa-miR-553 hsa-miR-5688
hsa-miR-582-3p hsa-miR-600 hsa-miR-628-3p hsa-miR-654-3p hsa-miR-670-3p hsa-miR-7-1-3p hsa-miR-891b hsa-miR-93-3p hsa-miR-95-3p hsa-miR-96-5p

microRNA set: EID1
